GO Molecular Function Annotations 2023
Organism: Homo sapiens
Source: Harmonizome
curated annotations of genes with molecular functions

iduronate-2-sulfatase activity: IDS
  Catalysis of the hydrolysis of the 2-sulfate groups of the L-iduronate 2-sulfate units of dermatan sulfate, heparan sulfate and heparin. (Gene Ontology, GO_0004423)
UMP kinase activity: CMPK1, CMPK2
  Catalysis of the reaction: ATP + UMP = ADP + UDP. (Gene Ontology, GO_0033862)
N-box binding: HES1
  Interacting selectively and non-covalently with an N-box, a DNA motif with the consensus sequence CACNAG that is found in the promoters of genes expressed preferentially at synapses. (Gene Ontology, GO_0071820)
interleukin-23 receptor binding: IL12B, IL23A
  Interacting selectively and non-covalently with the interleukin-23 receptor. (Gene Ontology, GO_0045519)
dopamine beta-monooxygenase activity: DBH, MOXD1, MOXD2P
  Catalysis of the reaction: L-ascorbate + dopamine + O(2) = (R)-noradrenaline + dehydroascorbate + H(2)O. (Gene Ontology, GO_0004500)
ribonuclease inhibitor activity: ABCE1, RNH1, TMBIM6
  Stops, prevents or reduces the activity of a ribonuclease, any enzyme that catalyzes the hydrolysis of phosphodiester bonds in chains of RNA. (Gene Ontology, GO_0008428)
gastrin receptor activity: CCKBR
  Combining with gastrin and transmitting the signal across the membrane by activating an associated G-protein to initiate a change in cell activity. (Gene Ontology, GO_0015054)
interleukin-18 receptor activity: IL18R1, IL18RAP
  Combining with interleukin-18 and transmitting the signal from one side of the membrane to the other to initiate a change in cell activity. (Gene Ontology, GO_0042008)
intracellular phosphatidylinositol-3,5-bisphosphate-sensitive monatomic cation channel activity: MCOLN1, TPCN1, TPCN2
phosphatidylcholine flippase activity: ABCA3, ATP10A, ATP10B, ATP8B1, ATP8B2
peptide N-succinyltransferase activity: KAT2A
dolichol kinase activity: DOLK
  Catalysis of the reaction: CTP + dolichol = CDP + dolichyl phosphate. (Gene Ontology, GO_0004168)
N-acetylglucosaminyl-proteoglycan 4-beta-glucuronosyltransferase activity: EXT1, EXT2
  Catalysis of the reaction: N-acetyl-alpha-D-glucosaminyl-(1,4)-beta-D-glucuronosyl-proteoglycan + UDP-alpha-D-glucuronate = beta-D-glucuronosyl-(1,4)-N-acetyl-alpha-D-glucosaminyl-(1,4)-beta-D-glucuronosyl-proteoglycan + UDP. (Gene Ontology, GO_0050509)
2-octaprenyl-6-methoxy-1,4-benzoquinone methylase activity: COQ5
four-way junction helicase activity: BLM, FANCM, RECQL, RECQL4, RECQL5, WRN
  Catalysis of the unwinding of the DNA helix of DNA containing four-way junctions, including Holliday junctions. (Gene Ontology, GO_0009378)
riboflavin kinase activity: RFK
  Catalysis of the reaction: ATP + riboflavin = ADP + FMN + 2 H(+). (Gene Ontology, GO_0008531)
beta-mannosidase activity: MANBA
  Catalysis of the hydrolysis of terminal, non-reducing beta-D-mannose residues in beta-D-mannosides. (Gene Ontology, GO_0004567)
C-X-C chemokine receptor activity: ACKR3, CXCR1, CXCR2, CXCR4, GPR35
  Combining with a C-X-C chemokine and transmitting the signal from one side of the membrane to the other to initiate a change in cell activity. A C-X-C chemokine has a single amino acid between the first two cysteines of the characteristic four cysteine motif. (Gene Ontology, GO_0016494)
L-cystine L-cysteine-lyase (deaminating): CTH
  Catalysis of the reaction: L-cystine + H2O <=> pyruvate + NH3 + thiocysteine. Thiocysteine is also known as cysteine persulfide. (Gene Ontology, GO_0044540)
galactoside 2-alpha-L-fucosyltransferase activity: FUT1, FUT2
  Catalysis of the reaction: GDP-L-fucose + beta-D-galactosyl-R = GDP + alpha-L-fucosyl-(1,2)-beta-D-galactosyl-R. (Gene Ontology, GO_0008107)
diphosphoinositol-pentakisphosphate kinase activity: PPIP5K1, PPIP5K2
  Catalysis of the reaction: ATP + 1D-myo-inositol 5-diphosphate pentakisphosphate = ADP + 1D-myo-inositol bisdiphosphate tetrakisphosphate. (Gene Ontology, GO_0033857)
alkane 1-monooxygenase activity: CYP4A11, CYP4A22, CYP4F12, CYP4F2, CYP4F8
  Catalysis of the reaction: octane + reduced rubredoxin + O2 = 1-octanol + oxidized rubredoxin + H2O. (Gene Ontology, GO_0018685)
glycine:sodium symporter activity: SLC38A1, SLC6A2, SLC6A9
  Catalysis of the transfer of a solute or solutes from one side of a membrane to the other according to the reaction: glycine(out) + Na+(out) = glycine(in) + Na+(in). (Gene Ontology, GO_0015375)
angiotensin receptor activity: AGTR1, AGTR2, MAS1, MAS1L
  Combining with angiotensin to initiate a change in cell activity. (Gene Ontology, GO_0001595)
alpha-1,4-glucosidase activity: GAA, GANC, MGAM, MGAM2, SI
  Catalysis of the hydrolysis of terminal, non-reducing alpha-(1->4)-linked alpha-D-glucose residues with release of alpha-D-glucose. (Gene Ontology, GO_0004558)
cysteinyl leukotriene receptor activity: CYSLTR1, CYSLTR2
  Combining with a cysteinyl leukotriene to initiate a change in cell activity. Cysteinyl leukotrienes are leukotrienes that contain a peptide group based on cysteine. (Gene Ontology, GO_0001631)
disaccharide binding: LGALS12, LGALS16, LGALS9
  Interacting selectively and non-covalently with any disaccharide. Disaccharides are sugars composed of two monosaccharide units. (Gene Ontology, GO_0048030)
acyl-coenzyme A diphosphatase activity: FITM2
sterol response element binding: NR1H3, SMAD3, SREBF1
  Interacting selectively and non-covalently with the sterol response element (SRE), a nonpalindromic sequence found in the promoters of genes involved in lipid metabolism. (Gene Ontology, GO_0032810)
recombination hotspot binding: PRDM7, PRDM9
  Interacting selectively and non-covalently with a region in a genome which promotes recombination. (Gene Ontology, GO_0010844)
